Organism: Mus musculus
Source: Enrichr library MGI Mammalian Phenotype Level 4 2024
Set type: genes associated with a phenotype
Resource: http://www.informatics.jax.org/

Genes (27):
Ywhae, Pik3r4, Kcnj6, Lrp8, Dpysl4, Apc2, Tnr, Lmx1a, Ncam1, Pafah1b1, Bicd2, Dab1, Pou1f1, Eml1, Nr4a3, Fyn, Ywhaz, Gli3, Arid1b, Klk8, Lyst, Reln, Zbtb18, Dcx, Abi2,
Clstn3, Tuba1a

Set: Abnormal Hippocampus Pyramidal Cell Layer MP:0008284
